Organism: Saccharomyces cerevisiae S288C
Source: Alliance of Genome Resources disease annotations
Evidence codes: IEA electronic annotation

Associated genes (1):
- ERG11 (sterol 14-demethylase): implicated via orthology, IEA based on cyp-31A2 (Cel)

Disease: Bietti crystalline corneoretinal dystrophy
A retinal degeneration that is characterized by crystals in the cornea, shiny deposits on the retina and progressive atrophy of the retina, choriocapillaris and choroid, has material basis in autosomal recessive inheritance of homozygous or compound heterozygous mutation in the CYP4V2 gene on chromosome 4q35.
Identifier: DOID:0050664
Synonyms: BCD; Bietti's crystalline corneoretinal dystrophy; Bietti's crystalline dystrophy; Bietti Crystalline Dystrophy; Bietti Crystalline Retinopathy; Bietti tapetoretinal degeneration with marginal corneal dystrophy
Parent terms: is a corneal dystrophy; is a retinal disease; is a retinal degeneration
